AMP-activated protein kinase activity
Canis lupus familiaris, Gene Ontology annotations

Catalysis of the reaction: ATP + a protein = ADP + a phosphoprotein. This reaction requires the presence of AMP.

Identifier: GO:0004679
Synonyms: 5'-AMP-activated protein kinase activity; protein kinase A activity
Parent terms: is a protein serine/threonine kinase activity
Aspect: molecular function
Evidence codes: IEA electronic annotation

Genes annotated directly (3):
- PRKAA2 (protein kinase AMP-activated catalytic subunit alpha 2): enables, IEA
- PRKAA1 (protein kinase AMP-activated catalytic subunit alpha 1): enables, IEA
- PRKAG3 (protein kinase AMP-activated non-catalytic subunit gamma 3): contributes to, IEA
